# Elevated systolic blood pressure

Organism: Homo sapiens
Source: DisGeNET, all sources
Class: Finding

Score 0.1 to 0.3 (14):
- ADD1 (adducin 1)
- AGT (angiotensinogen)
- AGTR1 (angiotensin II receptor type 1)
- AVPR2 (arginine vasopressin receptor 2)
- CYP3A5 (cytochrome P450 family 3 subfamily A member 5)
- ECE1 (endothelin converting enzyme 1)
- FLT1 (fms related receptor tyrosine kinase 1)
- GNB3 (G protein subunit beta 3)
- NOS2 (nitric oxide synthase 2)
- NOS3 (nitric oxide synthase 3)
- PKD2 (polycystin 2, transient receptor potential cation channel)
- PTGIS (prostaglandin I2 synthase)
- CORIN (corin, serine peptidase)
- STOX1 (storkhead box 1)

UMLS: C1840374
